Set: esd
Species: Homo sapiens
Database: Harmonizome dataset GeneRIF Biological Term Annotations
Description: esterase D. This gene encodes a serine hydrolase that belongs to the esterase D family. The encoded enzyme is active toward numerous substrates including O-acetylated sialic acids, and it may be involved in the recycling of sialic acids. This gene is used as a genetic marker for retinoblastoma and Wilson's disease. [provided by RefSeq, Feb 2009] (NCBI Entrez Gene Database, 2098)
Set type: biological term
Association: gene-biological term associations from literature-supported statements describing functions of genes
Measurement: association by literature curation

Genes (8):
- ACP1 (acid phosphatase 1)
- C3 (complement C3)
- ESD (esterase D)
- GC (GC vitamin D binding protein)
- GLO1 (glyoxalase I)
- HP (haptoglobin)
- PGM1 (phosphoglucomutase 1)
- TF (transferrin)
